lipoxin biosynthetic process
Bos taurus, Gene Ontology annotations

The chemical reactions and pathways resulting in the formation of a lipoxin. A lipoxin is a non-classic eicosanoid and signaling molecule that has four conjugated double bonds and is derived from arachidonic acid.

Identifier: GO:2001301
Synonyms: lipoxin anabolism; lipoxin biosynthesis; lipoxin formation; lipoxin synthesis
Parent terms: is a fatty acid derivative biosynthetic process
Child terms with annotated genes: lipoxin A4 biosynthetic process (2)
Aspect: biological process
Evidence codes: IEA electronic annotation

Genes annotated directly (2):
- ALOX15 (arachidonate 15-lipoxygenase): involved in, IEA
- ALOX5 (arachidonate 5-lipoxygenase): involved in, IEA

Further genes annotated to more specific terms (1):
ALOX15B
